SPIROXATRINE
Homo sapiens, Probes & Drugs

Targets (23):
- NR1I2 (nuclear receptor subfamily 1 group I member 2): biochemical pActivity 4.6; cellular pActivity 4.58
- OPRK1 (opioid receptor kappa 1): biochemical pActivity 6.15
- SLC6A2 (solute carrier family 6 member 2): biochemical pActivity 5.58
- ADRA2C (adrenoceptor alpha 2C): antagonist; biochemical pActivity 8.85
- LMNA (lamin A/C): biochemical pActivity 4.45
- DRD4 (dopamine receptor D4): biochemical pActivity 7.71
- HTR2A (5-hydroxytryptamine receptor 2A): biochemical pActivity 6.51
- OPRM1 (opioid receptor mu 1): biochemical pActivity 7.89
- ADRA2B (adrenoceptor alpha 2B): antagonist; biochemical pActivity 8.35
- ADRA1D (adrenoceptor alpha 1D): biochemical pActivity 6.4
- ADRA1A (adrenoceptor alpha 1A): biochemical pActivity 6.4
- NFO: biochemical pActivity 4.95
- TMEM97 (transmembrane protein 97): biochemical pActivity 6.0
- ADRA1B (adrenoceptor alpha 1B): biochemical pActivity 6.4
- HTR2C (5-hydroxytryptamine receptor 2C): biochemical pActivity 6.51
- BLM (BLM RecQ like helicase): biochemical pActivity 4.55
- HTR2B (5-hydroxytryptamine receptor 2B): antagonist; biochemical pActivity 6.55
- DRD2 (dopamine receptor D2): biochemical pActivity 8.17
- ADRA2A (adrenoceptor alpha 2A): antagonist; biochemical pActivity 7.15
- DRD3 (dopamine receptor D3): biochemical pActivity 8.11
- HTR5A (5-hydroxytryptamine receptor 5A): biochemical pActivity 5.42
- HTR1A (5-hydroxytryptamine receptor 1A): agonist; biochemical pActivity 8.8
- HTR7 (5-hydroxytryptamine receptor 7): biochemical pActivity 7.18
